Organism: Homo sapiens
Source: Enrichr library BioPlex 2017
Set type: proteins that physically interact with the named protein or belong to its complex
Resource: http://bioplex.hms.harvard.edu/

Genes (20):
UQCC1 CCDC12 PACS2 PITX2 DNAJC28 WDR37 RRP7A TBP PLCD3 AMZ2 FZR1 POLE2 HADHB SIX4 POLE LRSAM1 OSBP HJURP TYK2 TFPT

Gene set: LRRC46
